PRC2 methylates histones and DNA
Rattus norvegicus, Reactome, Enrichment Map gene sets

Identifier: 10185191
Note: members projected from human orthologs

Genes (30):
Aebp2, Dnmt1, Dnmt3a, Dnmt3b, Eed, ENSRNOG00000062927, ENSRNOG00000066901, Ezh2, H2ab2, H2ac10, H2ac18, H2ac4, H2aj, H2ax, H2az2, H2bc1, H2bc12, H2bc27, H3c15, H3f3b, H4c1, Hist1h2bc, Hist1h2bo, Hist1h2bq, Jarid2,
Mtf2, Phf1, Phf19, Rbbp7, Suz12
